Kidney Failure MP:0003606
Mus musculus, Enrichr library MGI Mammalian Phenotype Level 4 2024

Set type: genes associated with a phenotype
Resource: http://www.informatics.jax.org/

Genes (44):
- Grhpr (glyoxylate reductase/hydroxypyruvate reductase)
- Tal1 (T cell acute lymphocytic leukemia 1)
- Col4a3 (collagen, type IV, alpha 3)
- Cd2ap (CD2-associated protein)
- Bicc1 (BicC family RNA binding protein 1)
- Rrm2b (ribonucleotide reductase M2 B (TP53 inducible))
- Pkd1 (polycystin 1, transient receptor potential channel interacting)
- Mocos (molybdenum cofactor sulfurase)
- Gne (glucosamine (UDP-N-acetyl)-2-epimerase/N-acetylmannosamine kinase)
- Arhgdia (Rho GDP dissociation inhibitor alpha)
- Tns1 (tensin 1)
- Mocs2 (molybdenum cofactor synthesis 2)
- Pou3f3 (POU domain, class 3, transcription factor 3)
- Umod (uromodulin)
- Aprt (adenine phosphoribosyl transferase)
- Wnt4 (WNT family member 4)
- Cdkn1a (cyclin dependent kinase inhibitor 1A)
- Nos3 (nitric oxide synthase 3, endothelial cell)
- Wt1 (WT1 transcription factor)
- Agxt (alanine-glyoxylate aminotransferase)
- Aqp11 (aquaporin 11)
- Col4a4 (collagen, type IV, alpha 4)
- Ptprc (protein tyrosine phosphatase receptor type C)
- Nphs2 (nephrosis 2, podocin)
- Invs (inversin)
- Magi2 (membrane associated guanylate kinase, WW and PDZ domain containing 2)
- Slc12a1 (solute carrier family 12, member 1)
- Wwtr1 (WW domain containing transcription regulator 1)
- Lamc1 (laminin, gamma 1)
- Dnase1 (deoxyribonuclease I)
- Bcl2 (B cell leukemia/lymphoma 2)
- Ccni (cyclin I)
- Fas (Fas cell surface death receptor)
- Txnip (thioredoxin interacting protein)
- Pkd2 (polycystin 2, transient receptor potential cation channel)
- Pik3c2a (phosphatidylinositol-4-phosphate 3-kinase catalytic subunit type 2 alpha)
- Ptgs2 (prostaglandin-endoperoxide synthase 2)
- Actn4 (actinin alpha 4)
- Pax2 (paired box 2)
- Xdh (xanthine dehydrogenase)
- Hmox1 (heme oxygenase 1)
- Lama5 (laminin, alpha 5)
- Glis2 (GLIS family zinc finger 2)
- Mdk (midkine)
